Organism: Homo sapiens
Source: miEAA, miRWalk GO mature

microRNAs (22):
- hsa-miR-98-5p
- hsa-miR-21-5p
- hsa-miR-335-5p
- hsa-miR-146a-5p
- hsa-miR-124-3p
- hsa-miR-1-3p
- hsa-miR-125b-5p
- hsa-miR-33a-5p
- hsa-miR-340-5p
- hsa-miR-100-5p
- hsa-miR-24-3p
- hsa-miR-93-5p
- hsa-miR-204-5p
- hsa-miR-373-3p
- hsa-miR-20a-5p
- hsa-miR-125a-5p
- hsa-miR-375-3p
- hsa-miR-106a-5p
- hsa-miR-17-5p
- hsa-miR-29a-3p
- hsa-miR-155-5p
- hsa-miR-26b-5p

microRNA set: GO0002237 response to molecule of bacterial origin
